# superoxide dismutase copper chaperone activity

Organism: Arabidopsis thaliana
Source: Gene Ontology annotations
Aspect: molecular function
Evidence codes: IBA biological aspect of ancestor; IDA direct assay; IMP mutant phenotype

A copper chaperone activity that specifically delivers copper to the Cu-Zn superoxide dismutase, to activate superoxide dismutase activity.

Genes annotated directly (2):
- CCS (copper chaperone for SOD1): enables, IMP PMID:16126858; IBA
- CPN20 (chaperonin 20): enables, IDA PMID:23057508

Identifier: GO:0016532
Synonyms: superoxide dismutase copper carrier activity
Parent terms: is a copper chaperone activity
